Relations of Homo sapiens WNT4 in curated interaction databases, through Pathway Commons

WNT4 interacts with APP (BioGRID) [PMID 21832049]; BORA (IntAct/BioGRID) [PMID 26186194, 28514442, 33961781]; CAMK2D (BioGRID) [PMID 26186194]; COL6A1 (IntAct/BioGRID) [PMID 28514442]; CRELD2 (BioGRID) [PMID 26186194, 33961781]; DCAF4 (BioGRID) [PMID 30945288]; FBLN1 (BioGRID) [PMID 26186194]; FRAS1 (BioGRID) [PMID 26186194]; FSTL1 (IntAct/BioGRID) [PMID 28514442]; FZD6 (HPRD) [PMID 15265686]; HLA-B (BioGRID) [PMID 33961781]; HLA-C (BioGRID) [PMID 33961781]; HNRNPL (BioGRID) [PMID 28611215]; HSPA5 (IntAct/BioGRID) [PMID 26186194, 28514442, 33961781]; INTS14 (BioGRID) [PMID 26186194]; ITPA (IntAct/BioGRID) [PMID 26186194, 28514442, 33961781]; LGALS3BP (BioGRID) [PMID 28756229]; LMF1 (BioGRID) [PMID 26186194]; MTCH2 (IntAct/BioGRID) [PMID 26186194, 28514442, 33961781]; N4BP2L2 (IntAct/BioGRID) [PMID 26186194, 28514442, 33961781]; P2RX4 (IntAct/BioGRID) [PMID 21988832]; PASK (IntAct/BioGRID) [PMID 26186194, 28514442, 33961781]; PORCN (HPRD) [PMID 10866835]; PRKN (BioGRID) [PMID 35256949]; PRXL2B (BioGRID) [PMID 33961781].
WNT4 interacts with PTEN (BioGRID) [PMID 15717329]; RAD51C (BioGRID) [PMID 26186194]; RNF40 (BioGRID) [PMID 26186194]; SFRP1 (BioGRID/HPRD) [PMID 11287180]; SFRP2 (BioGRID/HPRD) [PMID 9853965]; TFCP2 (BioGRID) [PMID 26186194]; TMEM80 (IntAct/BioGRID) [PMID 27107012]; TOMM40 (IntAct/BioGRID) [PMID 26186194, 28514442]; TUBA1B (BioGRID) [PMID 33961781]; WLS (IntAct/BioGRID) [PMID 26186194, 28514442, 33961781]; WNT5A (IntAct/BioGRID) [PMID 26186194, 28514442, 33961781]; WNT7B (IntAct/BioGRID) [PMID 26186194, 28514442, 33961781]; ZNG1C (IntAct/BioGRID) [PMID 26186194, 28514442, 33961781].